Organism: Homo sapiens
Source: Comparative Toxicogenomics Database

Marker or mechanism genes (58):
- UGCG (UDP-glucose ceramide glucosyltransferase): PMID 33639165
- MX1 (MX dynamin like GTPase 1): PMID 23326326
- RSAD2 (radical S-adenosyl methionine domain containing 2): PMID 23326326
- RTP4 (receptor transporter protein 4): PMID 23326326
- MX2 (MX dynamin like GTPase 2): PMID 23326326
- ATF3 (activating transcription factor 3): PMID 23326326
- OAS3 (2'-5'-oligoadenylate synthetase 3): PMID 23326326
- IFI44L (interferon induced protein 44 like): PMID 23326326
- IFIT2 (interferon induced protein with tetratricopeptide repeats 2): PMID 23326326
- IFIH1 (interferon induced with helicase C domain 1): PMID 23326326
- IFIT5 (interferon induced protein with tetratricopeptide repeats 5): PMID 23326326
- HERC6 (HECT and RLD domain containing E3 ubiquitin protein ligase family member 6): PMID 23326326
- SCO2 (synthesis of cytochrome C oxidase 2): PMID 23326326
- OASL (2'-5'-oligoadenylate synthetase like): PMID 23326326
- DDX60 (DExD/H-box helicase 60): PMID 23326326
- STAT1 (signal transducer and activator of transcription 1): PMID 23326326
- CXCL10 (C-X-C motif chemokine ligand 10): PMID 23326326
- SAMD9 (sterile alpha motif domain containing 9): PMID 23326326
- IFITM3 (interferon induced transmembrane protein 3): PMID 23326326
- PLSCR1 (phospholipid scramblase 1): PMID 23326326
- PRF1 (perforin 1): PMID 26597256
- CCL8 (C-C motif chemokine ligand 8): PMID 23326326
- PARP12 (poly(ADP-ribose) polymerase family member 12): PMID 23326326
- ISG15 (ISG15 ubiquitin like modifier): PMID 23326326
- TMPRSS4 (transmembrane serine protease 4): PMID 26889029
- LYST (lysosomal trafficking regulator): PMID 26597256
- TMPRSS11D (transmembrane serine protease 11D): PMID 20237084, 23072892
- RIGI (RNA sensor RIG-I): PMID 23326326
- SLC22A8 (solute carrier family 22 member 8): PMID 23129053
- TRIM22 (tripartite motif containing 22): PMID 23326326
- IFIT3 (interferon induced protein with tetratricopeptide repeats 3): PMID 23326326
- TMPRSS2 (transmembrane serine protease 2): PMID 20237084, 21123387, 23072892, 26889029, 28778717
- OAS1 (2'-5'-oligoadenylate synthetase 1): PMID 23326326
- CCL2 (C-C motif chemokine ligand 2): PMID 23326326
- XAF1 (XIAP associated factor 1): PMID 23326326
- XIST (X inactive specific transcript): PMID 23326326
- TNFSF10 (TNF superfamily member 10): PMID 23326326
- LAMP3 (lysosome associated membrane protein 3): PMID 23326326
- IRF7 (interferon regulatory factor 7): PMID 23326326
- LY6E (lymphocyte antigen 6 family member E): PMID 23326326
- TREX1 (three prime repair exonuclease 1): PMID 23326326
- SERPING1 (serpin family G member 1): PMID 23326326
- APOL6 (apolipoprotein L6): PMID 23326326
- UBE2L6 (ubiquitin conjugating enzyme E2 L6): PMID 23326326
- IFIT1 (interferon induced protein with tetratricopeptide repeats 1): PMID 23326326
- GBP1 (guanylate binding protein 1): PMID 23326326
- TOR1B (torsin family 1 member B): PMID 23326326
- TNFAIP6 (TNF alpha induced protein 6): PMID 23326326
- TDRD7 (tudor domain containing 7): PMID 23326326
- HERC5 (HECT and RLD domain containing E3 ubiquitin protein ligase 5): PMID 23326326
- ZCCHC2 (zinc finger CCHC-type containing 2): PMID 23326326
- EIF2AK2 (eukaryotic translation initiation factor 2 alpha kinase 2): PMID 23326326
- IFI6 (interferon alpha inducible protein 6): PMID 23326326
- IFI27 (interferon alpha inducible protein 27): PMID 23326326
- SIGLEC1 (sialic acid binding Ig like lectin 1): PMID 23326326
- IFI44 (interferon induced protein 44): PMID 23326326
- OAS2 (2'-5'-oligoadenylate synthetase 2): PMID 23326326
- IFI35 (interferon induced protein 35): PMID 23326326

Therapeutic target genes (1):
- TMPRSS2 (transmembrane serine protease 2): PMID 20237084, 21123387, 23072892, 26889029, 28778717

Disease: Influenza, Human
Identifier: MESH:D007251
